# positive regulation of semaphorin-plexin signaling pathway

Organism: Homo sapiens
Source: Gene Ontology annotations
Aspect: biological process
Evidence codes: IEA electronic annotation; ISS sequence or structural similarity

Any process that activates or increases the frequency, rate or extent of semaphorin-plexin signaling pathway.

Genes annotated directly (1):
- HAND2 (heart and neural crest derivatives expressed 2): involved in, ISS (part of outflow tract morphogenesis); IEA

Identifier: GO:2001262
Synonyms: positive regulation of semaphorin-plexin signalling pathway
Parent terms: is a positive regulation of signal transduction; is a regulation of semaphorin-plexin signaling pathway
Regulates: positively regulates semaphorin-plexin signaling pathway
